embryonic camera-type eye morphogenesis
Danio rerio, Gene Ontology annotations

The process in which the anatomical structures of the eye are generated and organized during embryonic development.

Identifier: GO:0048596
Parent terms: is a embryonic eye morphogenesis; part of embryonic camera-type eye development; part of camera-type eye morphogenesis
Child terms with annotated genes: optic vesicle morphogenesis (4); embryonic camera-type eye formation (27)
Aspect: biological process
Evidence codes: IEA electronic annotation; IGI genetic interaction; IMP mutant phenotype

Genes annotated directly (6):
- lum (lumican): acts upstream of or within, IMP PMID:20551313
- pitx2 (paired-like homeodomain 2): acts upstream of or within, IMP PMID:22303467
- znf703 (zinc finger protein 703): acts upstream of or within, IGI with pax2a, ZFIN:ZDB-MRPHLNO-090413-3 PMID:19171890; IMP PMID:19171890 | involved in, IEA
- tcf7l1a (transcription factor 7 like 1a): acts upstream of or within, IGI with six3b, ZFIN:ZDB-GENO-080909-1 PMID:18694563
- znf503 (zinc finger protein 503): acts upstream of or within, IMP PMID:19171890 | involved in, IEA
- rax (retina and anterior neural fold homeobox): acts upstream of or within, IMP PMID:16300752; IMP PMID:16818451

Further genes annotated to more specific terms (26):
- adamts16 (ADAM metallopeptidase with thrombospondin type 1 motif, 16)
- afap1l2 (actin filament associated protein 1 like 2)
- efnb2a (ephrin B2a)
- epha4a (eph receptor A4a)
- fat1a (FAT atypical cadherin 1a)
- fgf8a (fibroblast growth factor 8a)
- foxc1a (forkhead box C1a)
- foxh1 (forkhead box H1)
- lmx1bb (LIM homeobox transcription factor 1, beta b)
- mab21l2 (mab-21-like 2)
- mib1 (MIB E3 ubiquitin protein ligase 1)
- nid2a (nidogen 2a (osteonidogen))
- phactr4a (phosphatase and actin regulator 4a)
- phactr4b (phosphatase and actin regulator 4b)
- plxna1a (plexin A1a)
- plxna2 (plexin A2)
- ptch2 (patched 2)
- sema6a (sema domain, transmembrane domain (TM), and cytoplasmic domain, (semaphorin) 6A)
- sema6ca (sema domain, transmembrane domain (TM), and cytoplasmic domain, (semaphorin) 6Ca)
- sfrp1a (secreted frizzled-related protein 1a)
- tdgf1 (teratocarcinoma-derived growth factor 1)
- tfec (transcription factor EC)
- tln1 (talin 1)
- vax1 (ventral anterior homeobox 1)
- vax2 (ventral anterior homeobox 2)
- wnt11f2 (wnt 11, family member 2)
